Gene set: negative regulation of focal adhesion assembly
Species: Homo sapiens
Database: Harmonizome dataset GO Biological Process Annotations
Description: Any process that stops, prevents, or reduces the frequency, rate or extent of focal adhesion assembly, the establishment and maturation of focal adhesions. (Gene Ontology, GO_0051895)
Link: http://amigo.geneontology.org/amigo/term/GO:0051895
Set type: biological process
Association: gene-biological process associations from curated gene annotations
Measurement: association by literature curation

Genes (12):
- RCC2 (regulator of chromosome condensation 2)
- DLC1 (DLC1 Rho GTPase activating protein)
- APOD (apolipoprotein D)
- ACVRL1 (activin A receptor like type 1)
- ARHGAP6 (Rho GTPase activating protein 6)
- PTEN (phosphatase and tensin homolog)
- MMP14 (matrix metallopeptidase 14)
- ITGB1BP1 (integrin subunit beta 1 binding protein 1)
- DMTN (dematin actin binding protein)
- SRC (SRC proto-oncogene, non-receptor tyrosine kinase)
- BCAS3 (BCAS3 microtubule associated cell migration factor)
- THBS1 (thrombospondin 1)
